Organism: Caenorhabditis elegans
Source: Gene Ontology annotations
Aspect: biological process
Evidence codes: IBA biological aspect of ancestor

Genes annotated directly (1):
- lpin-1 (LNS2/PITP domain-containing protein): involved in, IBA

Further genes annotated to more specific terms (15):
pdk-1, ins-35, sgk-1, unc-64, akt-2, ins-6, aap-1, egl-4, akt-1, daf-28, daf-16, dao-5, mxl-3, W04B5.5, daf-2

GO term: cellular response to insulin stimulus
Any process that results in a change in state or activity of a cell (in terms of movement, secretion, enzyme production, gene expression, etc.) as a result of an insulin stimulus. Insulin is a polypeptide hormone produced by the islets of Langerhans of the pancreas in mammals, and by the homologous organs of other organisms.
Identifier: GO:0032869
Parent terms: is a response to insulin; is a cellular response to peptide hormone stimulus
Child terms with annotated genes: insulin receptor signaling pathway (15)
